Recurrent pneumonia
Homo sapiens, DisGeNET, all sources

UMLS: C0694550
Class: Finding

Score 0.1 to 0.3 (62):
- ADA (adenosine deaminase)
- BTK (Bruton tyrosine kinase)
- CFAP410 (cilia and flagella associated protein 410)
- CD3D (CD3 delta subunit of T-cell receptor complex)
- CD3E (CD3 epsilon subunit of T-cell receptor complex)
- CD247 (CD247 molecule)
- CD19 (CD19 molecule)
- CD79B (CD79b molecule)
- CFTR (CF transmembrane conductance regulator)
- COL11A2 (collagen type XI alpha 2 chain)
- CR2 (complement C3d receptor 2)
- CYBA (cytochrome b-245 alpha chain)
- CYBB (cytochrome b-245 beta chain)
- EGFR (epidermal growth factor receptor)
- FCGR2A (Fc gamma receptor IIa)
- FMO3 (flavin containing dimethylaniline monoxygenase 3)
- DRC4 (dynein regulatory complex subunit 4)
- IGHM (immunoglobulin heavy constant mu)
- IGLL1 (immunoglobulin lambda like polypeptide 1)
- JAK3 (Janus kinase 3)
- KCNJ6 (potassium inwardly rectifying channel subfamily J member 6)
- LEP (leptin)
- MIPEP (mitochondrial intermediate peptidase)
- MTHFD1 (methylenetetrahydrofolate dehydrogenase, cyclohydrolase and formyltetrahydrofolate synthetase 1)
- NBN (nibrin)
- NCF2 (neutrophil cytosolic factor 2)
- NFKB2 (nuclear factor kappa B subunit 2)
- NOTCH3 (notch receptor 3)
- DDR2 (discoidin domain receptor tyrosine kinase 2)
- PEPD (peptidase D)
- PGM3 (phosphoglucomutase 3)
- PLG (plasminogen)
- PLOD1 (procollagen-lysine,2-oxoglutarate 5-dioxygenase 1)
- POLA1 (DNA polymerase alpha 1, catalytic subunit)
- PTCH1 (patched 1)
- RAC1 (Rac family small GTPase 1)
- SMARCD2 (SWI/SNF related BAF chromatin remodeling complex subunit D2)
- STAT3 (signal transducer and activator of transcription 3)
- TBCD (tubulin folding cofactor D)
- TGFB1 (transforming growth factor beta 1)
- NKX2-1 (NK2 homeobox 1)
- TK2 (thymidine kinase 2)
- ALMS1 (ALMS1 centrosome and basal body associated protein)
- CXCR4 (C-X-C motif chemokine receptor 4)
- CNTNAP1 (contactin associated protein 1)
- DNAH11 (dynein axonemal heavy chain 11)
- TNFRSF11A (TNF receptor superfamily member 11a)
- TMEM94 (transmembrane protein 94)
- MASP2 (MBL associated serine protease 2)
- TNFRSF13B (TNF receptor superfamily member 13B)
- ORC6 (origin recognition complex subunit 6)
- SETBP1 (SET binding protein 1)
- BLNK (B cell linker)
- ICOS (inducible T cell costimulator)
- P4HTM (prolyl 4-hydroxylase, transmembrane)
- GNPTAB (N-acetylglucosamine-1-phosphate transferase subunits alpha and beta)
- USB1 (U6 snRNA biogenesis phosphodiesterase 1)
- ODAD1 (outer dynein arm docking complex subunit 1)
- TNFRSF13C (TNF receptor superfamily member 13C)
- RNF168 (ring finger protein 168)
- NCF1 (neutrophil cytosolic factor 1)
- RNU4ATAC (RNA, U4atac small nuclear)
